# Conventional dendritic cell, Bone marrow

Organism: Mus musculus
Source: CellMarker 2.0
Tissue: Bone marrow
Condition: normal

Marker genes (1):
- Cd74 (CD74 antigen (invariant polypeptide of major histocompatibility complex, class II antigen-associated)): single-cell sequencing (PMID 29915358)

Cell Ontology: CL:0000990
Papers: Single-cell characterization of haematopoietic progenitors and their trajectories in homeostasis and perturbed haematopoiesis. Nature cell biology 2018 (PMID 29915358)
